Gene list: Myokymia (HP:0002411)
Species: Homo sapiens
Database: Enrichr library Human Phenotype Ontology
Set type: genes associated with a phenotype
Resource: http://www.human-phenotype-ontology.org/

Genes (9):
- ADCY5 (adenylate cyclase 5)
- HINT1 (histidine triad nucleotide binding protein 1)
- KCNA1 (potassium voltage-gated channel subfamily A member 1)
- KCNQ2 (potassium voltage-gated channel subfamily Q member 2)
- PNKD (PNKD metallo-beta-lactamase domain containing)
- PPP2R2B (protein phosphatase 2 regulatory subunit Bbeta)
- PRKCG (protein kinase C gamma)
- SPTBN2 (spectrin beta, non-erythrocytic 2)
- UCHL1 (ubiquitin C-terminal hydrolase L1)
